GOBP_METANEPHRIC_RENAL_VESICLE_MORPHOGENESIS
Homo sapiens, MSigDB 2026.2.Hs, GO biological process

metanephric renal vesicle morphogenesis

Exact source: GO:0072283

Members (11):
SIX2, PAX2, LIF, SALL1, LHX1, KIF26B, GREM1, SMO, GDNF, STAT1, PAX8
